Abnormality Of Body Height
Homo sapiens, Harmonizome dataset DisGeNET Gene-Disease Associations

Deviation from the norm of height with respect to that which is expected according to age and gender norms. (Human Phenotype Ontology, HP_0000002)

Link: https://www.disgenet.org/browser/0/1/0/C4025901
Set type: disease
Association: gene-disease associations curated from genetic association studies
Measurement: genetic association by data aggregation from genome-wide association and other genetic association studies

Genes (18):
- GNRH1 (gonadotropin releasing hormone 1)
- DUSP6 (dual specificity phosphatase 6)
- FGF17 (fibroblast growth factor 17)
- NSMF (NMDA receptor synaptonuclear signaling and neuronal migration factor)
- TACR3 (tachykinin receptor 3)
- ANOS1 (anosmin 1)
- CHD7 (chromodomain helicase DNA binding protein 7)
- PROK2 (prokineticin 2)
- KISS1R (KISS1 receptor)
- HS6ST1 (heparan sulfate 6-O-sulfotransferase 1)
- FGF8 (fibroblast growth factor 8)
- GNRHR (gonadotropin releasing hormone receptor)
- KISS1 (KiSS-1 metastasis suppressor)
- SPRY4 (sprouty RTK signaling antagonist 4)
- WDR11 (WD repeat domain 11)
- PROKR2 (prokineticin receptor 2)
- FGFR1 (fibroblast growth factor receptor 1)
- TAC3 (tachykinin precursor 3)
